Disease: Macropsia
Species: Homo sapiens
Database: DisGeNET, all sources
UMLS: C0233771
Class: Finding

Score 0.3 or more (6):
ATXN7 TTPA CLN6 TSEN34 TSEN2 TSEN54
